Compound: WAY-345661
Species: Homo sapiens
Database: Probes & Drugs

Targets (11):
- ALOX15 (arachidonate 15-lipoxygenase): biochemical pActivity 4.8
- CASP1 (caspase 1): biochemical pActivity 4.5
- HPGD (15-hydroxyprostaglandin dehydrogenase): biochemical pActivity 4.55
- KDM4E (lysine demethylase 4E): biochemical pActivity 4.65
- KMT2A (lysine methyltransferase 2A): biochemical pActivity 4.5
- LEF: biochemical pActivity 5.0
- MAPK1 (mitogen-activated protein kinase 1): biochemical pActivity 4.6
- MAPT (microtubule associated protein tau): biochemical pActivity 4.55
- MEN1 (menin 1): biochemical pActivity 4.5
- NPSR1 (neuropeptide S receptor 1): biochemical pActivity 4.6
- POLB (DNA polymerase beta): biochemical pActivity 4.85
